Spondyloocular Syndrome, Autosomal Recessive
Rattus norvegicus, Rat Genome Database disease ontology annotations

Identifier: DOID:9005347
Synonyms: spondylo-ocular syndrome
Parent terms: is a osteochondrodysplasia; is a retinal detachment; is a cataract; is a Hereditary Eye Diseases; is a Craniofacial Abnormalities
Evidence codes: ISO sequence orthology

Genes annotated directly (1):
- Xylt2 (xylosyltransferase 2): ISO from OMIM; ISO from ClinVar PMID:25741868
